Organism: Macaca mulatta
Source: Gene Ontology annotations
Aspect: biological process
Evidence codes: IBA biological aspect of ancestor; IEA electronic annotation

Genes annotated directly (2):
- BLTP3B (bridge-like lipid transfer protein family member 3B): involved in, IBA; IEA
- SNX8 (sorting nexin 8): involved in, IBA; IEA

Genes annotated directly: involved in, IBA (6):
- TRAPPC2 (trafficking protein particle complex subunit 2)
- TRAPPC10 (trafficking protein particle complex subunit 10)
- TRAPPC9 (trafficking protein particle complex subunit 9)
- A0A1D5RHB2
- TRAPPC2L (trafficking protein particle complex subunit 2L)
- BLTP3A (bridge-like lipid transfer protein family member 3A)

Genes annotated directly: involved in, IEA (7):
- EHD3 (EH domain containing 3)
- RAB14 (RAB14, member RAS oncogene family)
- RAB6A (RAB6A, member RAS oncogene family)
- RBSN (rabenosyn, RAB effector)
- RUFY1 (RUN and FYVE domain containing 1)
- SNX1 (sorting nexin 1)
- STX5 (syntaxin 5)

GO term: early endosome to Golgi transport
The directed movement of substances from early endosomes to the Golgi.
Identifier: GO:0034498
Synonyms: PGE to Golgi transport; post-Golgi endosome to Golgi transport
Parent terms: is a retrograde transport, endosome to Golgi; is a Golgi vesicle transport
